Organism: Homo sapiens
Source: Enrichr library GeDiPNet 2023
Set type: genes associated with a disease
Resource: http://gedipnet.bicnirrh.res.in/

Genes (10):
TBL2 GTF2I RFC2 LIMK1 ELN MARK3 KERA CLIP2 GTF2IRD1 BAZ1B

Gene set: Cornea Plana
